# BIOCARTA_ARAP_PATHWAY

Organism: Rattus norvegicus
Source: MSigDB C2, Enrichment Map gene sets
Note: members projected from human orthologs

Genes (14):
- Gbf1 (golgi brefeldin A resistant guanine nucleotide exchange factor 1)
- Gpld1 (glycosylphosphatidylinositol specific phospholipase D1)
- Cyth2 (cytohesin 2)
- Asap2 (ArfGAP with SH3 domain, ankyrin repeat and PH domain 2)
- Arf1 (ARF GTPase 1)
- Asap1 (ArfGAP with SH3 domain, ankyrin repeat and PH domain 1)
- Cltb (clathrin, light chain B)
- Arfgap1 (ARF GTPase activating protein 1)
- Cyth4 (cytohesin 4)
- Arap2 (ArfGAP with RhoGAP domain, ankyrin repeat and PH domain 2)
- Cyth3 (cytohesin 3)
- Arfgef2 (ARF guanine nucleotide exchange factor 2)
- Arap1 (ArfGAP with RhoGAP domain, ankyrin repeat and PH domain 1)
- Arfgef1 (ARF guanine nucleotide exchange factor 1)
